# RNF2

Organism: Homo sapiens
Source: Harmonizome dataset Pathway Commons Protein-Protein Interactions
Set type: interacting protein
Association: protein-protein associations from low-throughput or high-throughput protein-protein interaction data
Measurement: association by data aggregation

ring finger protein 2. Polycomb group (PcG) of proteins form the multiprotein complexes that are important for the transcription repression of various genes involved in development and cell proliferation. The protein encoded by this gene is one of the PcG proteins. It has been shown to interact with, and suppress the activity of, transcription factor CP2 (TFCP2/CP2). Studies of the mouse counterpart suggested the involvement of this gene in the specification of anterior-posterior axis, as well as in cell proliferation in early development. This protein was also found to interact with huntingtin interacting protein 2 (HIP2), an ubiquitin-conjugating enzyme, and possess ubiquitin ligase activity. [provided by RefSeq, Jul 2008] (NCBI Entrez Gene Database, 6045)

Genes (1232):
AARS2, ABCB1, ABCB6, ABCD3, ABCE1, ABCF1, ABCF3, ACACA, ACIN1, ACOT8, ACTB, ACTG1, ACTL6A, ACTR1A, ACTR2, ADAM9, ADAMTS6, ADAR, ADD3, ADNP, AFG2A, AFG2B, AFG3L2, AGK, AHDC1,
AHNAK, AIFM1, AKAP8, AKAP8L, AKAP9, ALYREF, AMBRA1, ANAPC1, ANK3, ANKRD26, ANLN, ANXA7, AP1B1, AP3B1, APBB1IP, API5, APOOL, APP, AQR, AR, ARAF, ARAP1, ARCN1, ARF4, ARF5,
ARFGEF2, ARFGEF3, ARHGEF1, ARHGEF2, ARID1A, ARK2N, ARL1, ARPC4, ASAP1, ASH2L, ATAD3A, ATG14, ATL3, ATM, ATP2A2, ATP2B1, ATP2C1, ATP5F1B, ATP5F1C, ATP5ME, ATP5MK, ATP5PB, ATP5PO, ATR, ATRX,
AURKA, AURKB, AUTS2, BABAM1, BACC1, BAZ1A, BAZ1B, BCAS2, BCL7C, BCLAF1, BCOR, BCORL1, BCR, BECN1, BLM, BMI1, BMS1, BOP1, BPTF, BRD2, BRD8, BRI3BP, BRIX1, BRWD1, BTAF1,
BUB1, BUB1B, BUB3, BYSL, BZW1, BZW2, C1QBP, CALCOCO2, CALM1, CALR, CAND1, CANX, CAPG, CAPRIN1, CAPZA1, CASP3, CASP9, CBLL1, CBX1, CBX2, CBX3, CBX4, CBX6, CBX7, CBX8,
CCDC158, CCDC59, CCDC9B, CCNB1, CCNL1, CCNL2, CCNT1, CCT2, CCT3, CCT4, CCT5, CCT6A, CCT7, CCT8, CDC16, CDC23, CDC27, CDC5L, CDC73, CDH1, CDK1, CDK11A, CDK11B, CDK12, CDK13,
CDK3, CDK9, CDKN2A, CDKN2AIP, CEBPZ, CENPA, CENPB, CENPE, CENPF, CEP135, CEP350, CHAF1A, CHAMP1, CHCHD3, CHD1L, CHD3, CHD4, CHD7, CHD8, CHEK1, CHERP, CHLSN, CHTOP, CIRBP, CISD1,
CKAP5, CLINT1, CLN6, CLP1, CLPX, CLTCL1, CNBP, CNOT1, COIL, COLGALT1, COMT, COPA, COPB1, COPB2, COPG1, COPG2, COPS3, COPS5, COPS6, COXFA4, CPNE3, CPSF1, CPSF2, CPSF3, CPSF4,
CPSF7, CPT1A, CRNKL1, CSE1L, CSK, CSNK2A1, CSNK2A2, CSNK2B, CSRP1, CSRP2, CSTF3, CTNNA1, CTPS2, CTTN, CUL1, CUL4B, CUL5, CXXC1, DACT1, DAZAP1, DCAF12L2, DCAF6, DCAF7, DCTN1, DCTN2,
DDB1, DDX1, DDX17, DDX18, DDX19A, DDX19B, DDX21, DDX23, DDX24, DDX27, DDX31, DDX39A, DDX39B, DDX3X, DDX41, DDX42, DDX46, DDX5, DDX50, DDX51, DDX52, DDX56, DEK, DEPDC7, DFFB,
DGKZ, DHX15, DHX30, DHX33, DHX8, DHX9, DIAPH1, DIAPH3, DIDO1, DIMT1, DIS3L2, DKC1, DMAP1, DNAJA1, DNAJA2, DNAJC13, DNAJC2, DNAJC21, DNM1L, DNM2, DNMT1, DOCK1, DOCK2, DPF2, DRG1,
DSP, DYNC1H1, DYNC1I2, DYNC1LI2, DYSF, E2F6, EBNA1BP2, EEA1, EED, EEF1A1, EEF1D, EEF2, EEFSEC, EFCAB14, EFR3A, EFTUD2, EHD1, EHD4, EHMT2, EIF2S1, EIF2S2, EIF2S3, EIF3A, EIF3B, EIF3D,
EIF3E, EIF3F, EIF3G, EIF3H, EIF3I, EIF3J, EIF3L, EIF4A1, EIF4A3, EIF4G2, EIF5B, EIF6, ELAVL1, ELP4, EMD, ENAH, EP300, EPHX1, EPPK1, EPRS1, EPS8L2, ERCC6, ERCC6L2, ERH, ESCO2,
ESF1, ESRP1, ETF1, ETV6, EWSR1, EXOC1, EXOC2, EXOC3, EXOC4, EXOC5, EXOC7, EXOSC10, EXOSC6, EZH2, FAF2, FAM120A, FANCI, FASN, FBL, FBRS, FBRSL1, FEN1, FER, FERMT1, FHOD1,
FIP1L1, FKBP11, FLNB, FTSJ3, FUBP1, FUBP3, FUS, FXR2, FYTTD1, G3BP1, G3BP2, GAR1, GATAD2A, GATAD2B, GCN1, GEMIN4, GLE1, GLG1, GLUD2, GLYR1, GNA14, GNAI2, GNL3, GPATCH2, GPATCH4,
GPC4, GSDME, GSPT1, GTF2I, GTF3C1, GTF3C2, GTF3C3, GTF3C4, GTPBP4, GULP1, H1-0, H1-1, H1-10, H1-2, H1-3, H1-4, H2AC13, H2AC19, H2AC20, H2AC21, H2AC25, H2AC4, H2AX, H2BC1, H2BC26,
H2BC3, H2BC7, H3-3A, H3-4, H4C6, HADHA, HADHB, HAGHL, HBS1L, HCFC1, HDAC1, HDAC2, HDLBP, HEATR1, HECTD1, HECW2, HELLS, HIP1R, HIRA, HIRIP3, HLF, HLTF, HMGN5, HNRNPA0, HNRNPA1,
HNRNPA2B1, HNRNPA3, HNRNPAB, HNRNPC, HNRNPD, HNRNPDL, HNRNPF, HNRNPH1, HNRNPH3, HNRNPK, HNRNPL, HNRNPM, HNRNPR, HNRNPU, HNRNPUL1, HNRNPUL2, HOXB13, HP1BP3, HSD17B12, HSP90AA1, HSP90AB1, HSP90B1, HSPA12A, HSPA1B, HSPA5,
HSPA8, HSPB1, HSPD1, HTATSF1, HYOU1, IGF2BP1, IGF2BP2, IGF2BP3, IGLL5, IK, ILF2, ILF3, ILK, IMP3, INO80C, INTS1, INTS12, INTS13, INTS3, IPO4, IPO5, IPO7, IPO9, IQGAP1, IQSEC1,
ITM2A, JCAD, KANSL1, KAT7, KAT8, KCTD10, KDM1A, KDM2B, KDM3A, KDM5C, KHDRBS1, KHDRBS2, KHSRP, KIF11, KIF20A, KIF20B, KIF21A, KIF27, KIF2C, KIF4A, KIFBP, KLK2, KMT2A, KMT2D, KNL1,
KPNA1, KPNA2, KPNB1, KRI1, KRR1, KTI12, L3MBTL1, L3MBTL2, LAD1, LAP3, LARP1, LARP7, LAS1L, LCLAT1, LDHA, LDHB, LDLRAP1, LIG3, LIMA1, LIMS1, LMNA, LMNB2, LMO7, LPP, LRCH1,
LRPPRC, LRRC40, LRRC47, LRRFIP1, LRWD1, LTV1, LUC7L2, LUC7L3, LYAR, MACROH2A1, MAD1L1, MAD2L1, MAGED2, MAGOH, MAGT1, MAP2K2, MAP2K3, MAP2K7, MAPK11, MAPK14, MAPKAPK3, MARS1, MATR3, MAX, MBD1,
MBD3, MCCC1, MCM5, MCM7, MCRS1, MDM2, MDN1, MED4, MEN1, METTL13, MFAP1, MGA, MKI67, MLH1, MLKL, MLLT3, MMS19, MORF4L1, MORF4L2, MOV10, MPHOSPH10, MRE11, MRPL11, MRPL48, MRPS17,
MRPS21, MRPS22, MRPS26, MRPS7, MRTO4, MSH2, MSH6, MSI2, MTA1, MTA2, MTCH2, MTDH, MTHFD1, MVP, MYBBP1A, MYCBP2, MYEF2, MYH9, MYL6B, MYO15B, NACC1, NAPA, NAT10, NBN, NCAPD2,
NCAPG, NCAPH, NCBP1, NCBP3, NCOR1, NCOR2, NDC80, NDUFA10, NDUFA9, NDUFS1, NEDD8, NELFB, NELFCD, NFIC, NFIL3, NFXL1, NGDN, NHP2, NIBAN2, NIPBL, NKAP, NKAPD1, NME3, NOA1, NOB1,
NOC2L, NOC3L, NOL11, NOL6, NOL7, NOL9, NOLC1, NOM1, NONO, NOP14, NOP2, NOP58, NOTCH1, NPM1, NR2C2, NR2F2, NR2F6, NRP1, NSA2, NSF, NSUN5, NUBPL, NUCLEOLIN, NUDC, NUDT16L1,
NUDT21, NUF2, NUMA1, NUP133, NUP153, NUP155, NUP205, NUP37, NUP88, NUP93, OCIAD2, OGA, OGFR, OLA1, ORC2, ORC3, OTUB1, OTUD6A, OXSR1, P4HB, PABPC1, PABPC4, PABPN1, PAK1, PAK4,
PARP1, PARP12, PARP4, PARVA, PARVB, PAXIP1, PBRM1, PBXIP1, PCBP2, PCF11, PCGF1, PCGF2, PCGF3, PCGF5, PCGF6, PDCD11, PDCD6IP, PDE4DIP, PDHB, PDLIM5, PDLIM7, PDS5B, PDXDC1, PEG10, PELP1,
PES1, PFKL, PFKM, PFKP, PGAM5, PGP, PHB1, PHB2, PHC1, PHC2, PHC3, PHF20, PHF5A, PHGDH, PHIP, PICALM, PIK3C3, PIK3R4, PIP4K2A, PIP4K2B, PIP4K2C, PKHD1L1, PKN2, PKP2, PKP3,
PLAA, PLEC, PLG, PLK1, PLRG1, PNN, PNO1, POGZ, POLD1, POLDIP3, POLE, POLR1A, POLR1C, POLR1E, POLR1G, POLR2A, POLR2B, POLR2E, POLR2G, POLR2H, POU5F1, PPAN, PPARGC1A, PPP1CA, PPP1R3A,
PPP1R9B, PPP2R1A, PPP2R1B, PPP6C, PPP6R3, PRKAG1, PRKDC, PRMT1, PRPF19, PRPF31, PRPF40A, PRPF6, PRPF8, PRRC2C, PSMA6, PSMC1, PSMC2, PSMC3, PSMC4, PSMC5, PSMC6, PSMD1, PSMD11, PSMD12, PSMD13,
PSMD2, PSMD3, PSME3, PTBP1, PTCD1, PTCD3, PTDSS1, PUF60, PUM2, PUM3, PURA, PURB, PWP1, PWP2, PYCR1, QARS, QPCTL, RAB10, RACGAP1, RACK1, RAD17, RAD18, RAD21, RAD50, RAE1,
RALY, RAN, RANBP2, RANGAP1, RARS1, RBBP4, RBBP5, RBBP7, RBM10, RBM14, RBM15, RBM17, RBM28, RBM39, RBM4, RBM45, RBM47, RBM5, RBM8A, RBMX, RBX1, RCC1, RCHY1, RCL1, RCN1,
RCOR1, RDX, RELA, REPIN1, RER1, REST, RFC2, RFC3, RFC4, RFC5, RHOT2, RICTOR, RIF1, RING1, RIOK1, RNASEL, RNF111, RNF114, RNF17, RNF213, RNF222, RNPS1, ROCK2, RPA1, RPF2,
RPL10, RPL10A, RPL12, RPL13, RPL13A, RPL14, RPL15, RPL17, RPL18A, RPL19, RPL21, RPL22, RPL23A, RPL24, RPL26, RPL27, RPL27A, RPL28, RPL29, RPL3, RPL31, RPL32, RPL34, RPL36, RPL38,
RPL4, RPL6, RPL7, RPL7A, RPL7L1, RPL8, RPLP0, RPLP1, RPN1, RPS10, RPS11, RPS12, RPS13, RPS14, RPS15, RPS15A, RPS17, RPS18, RPS19, RPS19BP1, RPS2, RPS24, RPS25, RPS26, RPS27A,
RPS3, RPS3A, RPS4Y1, RPS6KA4, RPS6KB2, RPS7, RPS8, RPSA, RRM1, RRP1, RRP12, RRP1B, RRP7A, RRP8, RSL1D1, RTCB, RTL9, RUVBL1, RUVBL2, RYBP, SAMHD1, SAP18, SAP30BP, SARM1, SART1,
SART3, SAXO6, SCMH1, SCML1, SCML2, SCYL2, SDAD1, SDC2, SEC11A, SEC13, SEC16A, SEC22B, SEC23B, SEC31B, SEH1L, SENP3, SEPTIN7, SEPTIN9, SESN3, SETD1A, SETD2, SETX, SF3A1, SF3A3, SF3B1,
SF3B2, SF3B3, SF3B4, SFN, SFPQ, SFXN1, SFXN2, SHOC2, SHROOM3, SIAH1, SINHCAF, SKP1, SLC25A10, SLC25A11, SLC25A22, SLC25A5, SLC27A3, SMARCA2, SMARCA4, SMARCA5, SMARCAD1, SMARCB1, SMARCC1, SMARCC2, SMARCD1,
SMARCD2, SMARCE1, SMC1A, SMC2, SMC3, SMC4, SMCHD1, SMG1, SMN2, SMURF2, SNAI1, SND1, SNRNP200, SNRNP40, SNRNP70, SNRPA, SNRPB2, SNRPD1, SNRPD2, SNRPD3, SNRPN, SNU13, SNUPN, SNW1, SON,
SPAG9, SPECC1, SPRR1A, SPRR2A, SPTAN1, SPTBN1, SQSTM1, SRBD1, SRP19, SRP54, SRP68, SRP72, SRRM1, SRRM2, SRSF1, SRSF10, SRSF11, SRSF2, SRSF3, SRSF5, SRSF6, SRSF7, SRSF9, SSB, SSRP1,
SSX2, STAG1, STAMBPL1, STAU1, STRBP, SUGP2, SUGT1, SUMO2, SUPT16H, SUPT5H, SUPV3L1, SUZ12, SYMPK, SYNCRIP, SYNE1, TAF1, TAF12, TAF15, TAF4, TAF6, TAF7, TAF9, TAOK1, TARDBP, TARS1,
TASOR, TBL1XR1, TBL2, TCOF1, TCP1, TDRD1, TDRKH, TECR, TERF1, TEX10, TFCP2, TFDP1, TFRC, THEM6, THOC1, THOC2, THOC5, THOC6, THRAP3, TIAL1, TIAM2, TIMM50, TIMMDC1, TLN1, TMED10,
TMPO, TMX3, TOP1, TOPAZ1, TOX4, TP53, TPI1, TPM3, TPR, TRA2A, TRAF2, TRANK1, TRAP1, TRIM14, TRIM24, TRIM25, TRIM26, TRIM28, TRIM41, TRIM56, TRIP12, TRIP13, TRUB1, TSG101, TSR1,
TTK, TTN, TUBA1B, TUBA3E, TUBA4A, TUBAL3, TUBB, TUBB1, TUBB2A, TUBB3, TUBB4B, TUBG1, TUBGCP2, TUBGCP3, TUFM, TWF1, U2AF1, U2AF2, U2SURP, UACA, UBA5, UBA52, UBC, UBD, UBE2D1,
UBE2D2, UBE2D3, UBE2D4, UBE2E1, UBE2E2, UBE2E3, UBE2H, UBE2J1, UBE2K, UBE2L3, UBE2M, UBE2N, UBE2O, UBE2Q1, UBE2U, UBE2V1, UBE2V2, UBE2W, UBE3A, UBE4A, UBL4A, UBR1, UBTF, UCHL5, UHRF1,
ULK2, UNC45A, UPF1, UPF2, USP11, USP19, USP20, USP39, USP48, USP7, UTP15, UTP18, UTP4, UTP6, VASP, VCP, VDAC3, VGF, VIM, VPS33B, VRK1, WAPL, WASHC1, WDHD1, WDR12,
WDR18, WDR33, WDR36, WDR43, WDR46, WDR5, WIZ, XAB2, XPO1, XPO6, XPOT, XRCC5, XRCC6, XRN2, YAF2, YBX1, YBX3, YTHDC2, YTHDF1, YTHDF2, YWHAB, YWHAE, YWHAG, YWHAH, YWHAQ,
YWHAZ, YY1, YY2, ZBTB7B, ZC3H14, ZC3H15, ZC3H18, ZC3H4, ZC3HAV1, ZC3HAV1L, ZCCHC3, ZCCHC8, ZFP42, ZFP64, ZFP91, ZFR, ZFY, ZKSCAN7, ZMYM3, ZMYM4, ZNF326, ZNF33A, ZNF33B, ZNF346, ZNF512,
ZNF546, ZNF614, ZNF638, ZNF687, ZNF717, ZNF740, ZNF787

Link: http://www.ncbi.nlm.nih.gov/gene/6045
